# FYN (FYN proto-oncogene, Src family tyrosine kinase)

Organism: Homo sapiens
Source: KEA3, PhosphoSitePlus 2021 library
Content: substrates from PhosphoSitePlus

Substrates (67):
- ABL1 (ABL proto-oncogene 1, non-receptor tyrosine kinase)
- ADD2 (adducin 2)
- AGAP2 (ArfGAP with GTPase domain, ankyrin repeat and PH domain 2)
- APP (amyloid beta precursor protein)
- ARHGAP33 (Rho GTPase activating protein 33)
- BCR (BCR activator of RhoGEF and GTPase)
- CAV1 (caveolin 1)
- CBL (Cbl proto-oncogene)
- CD226 (CD226 molecule)
- CD300LB (CD300 molecule like family member b)
- CD300LF (CD300 molecule like family member f)
- CD3E (CD3 epsilon subunit of T-cell receptor complex)
- CD5 (CD5 molecule)
- CHN2 (chimerin 2)
- CLIC5 (CLIC family member 5)
- CRMP1 (collapsin response mediator protein 1)
- CTTN (cortactin)
- DCBLD2 (discoidin, CUB and LCCL domain containing 2)
- DLG4 (discs large MAGUK scaffold protein 4)
- ERBB2 (erb-b2 receptor tyrosine kinase 2)
- FCGR2A (Fc gamma receptor IIa)
- FCGR2B (Fc gamma receptor IIb)
- FLOT1 (flotillin 1)
- FLOT2 (flotillin 2)
- FUS (FUS DNA/RNA binding protein)
- FYB1 (FYN binding protein 1)
- FYN (FYN proto-oncogene, Src family tyrosine kinase)
- GRB10 (growth factor receptor bound protein 10)
- GRIN2A (glutamate ionotropic receptor NMDA type subunit 2A)
- H3-3A (H3.3 histone A)
- IFITM3 (interferon induced transmembrane protein 3)
- IKBKG (inhibitor of nuclear factor kappa B kinase regulatory subunit gamma)
- ITCH (itchy E3 ubiquitin protein ligase)
- ITPR1 (inositol 1,4,5-trisphosphate receptor type 1)
- JUP (junction plakoglobin)
- MAP2 (microtubule associated protein 2)
- MAPK14 (mitogen-activated protein kinase 14)
- MAPT (microtubule associated protein tau)
- NFE2L2 (NFE2 like bZIP transcription factor 2)
- NMT1 (N-myristoyltransferase 1)
- NOX4 (NADPH oxidase 4)
- PAG1 (phosphoprotein membrane anchor with glycosphingolipid microdomains 1)
- PECAM1 (platelet and endothelial cell adhesion molecule 1)
- PGD (phosphogluconate dehydrogenase)
- PLCG2 (phospholipase C gamma 2)
- PLXNA1 (plexin A1)
- PLXNA2 (plexin A2)
- PRKAA2 (protein kinase AMP-activated catalytic subunit alpha 2)
- PRKACA (protein kinase cAMP-activated catalytic subunit alpha)
- PROM1 (prominin 1)
- PTGS2 (prostaglandin-endoperoxide synthase 2)
- PTPN11 (protein tyrosine phosphatase non-receptor type 11)
- PTPRJ (protein tyrosine phosphatase receptor type J)
- PTPRT (protein tyrosine phosphatase receptor type T)
- PXN (paxillin)
- RPS6KA3 (ribosomal protein S6 kinase A3)
- RTN4 (reticulon 4)
- SCN5A (sodium voltage-gated channel alpha subunit 5)
- SCN9A (sodium voltage-gated channel alpha subunit 9)
- SIGLEC10 (sialic acid binding Ig like lectin 10)
- SKAP1 (src kinase associated phosphoprotein 1)
- SLAMF1 (signaling lymphocytic activation molecule family member 1)
- SNCA (synuclein alpha)
- STAM2 (signal transducing adaptor molecule 2)
- STAT3 (signal transducer and activator of transcription 3)
- TGFB1I1 (transforming growth factor beta 1 induced transcript 1)
- TIGIT (T cell immunoreceptor with Ig and ITIM domains)
